Organism: Homo sapiens
Source: Gene Ontology annotations
Aspect: biological process
Evidence codes: IBA biological aspect of ancestor; IDA direct assay; IEA electronic annotation; IMP mutant phenotype; ISS sequence or structural similarity; TAS traceable author statement

Genes annotated directly (9):
- ALOX5 (arachidonate 5-lipoxygenase): involved in, IMP PMID:26210919
- ARG2 (arginase 2): involved in, IEA
- CCN6 (cellular communication network factor 6): involved in, IMP PMID:27252383
- HVCN1 (hydrogen voltage gated channel 1): involved in, IDA PMID:30478045; IEA
- PIKFYVE (phosphoinositide kinase, FYVE-type zinc finger containing): involved in, IDA PMID:28779020; IBA; IEA
- SLC25A33 (solute carrier family 25 member 33): involved in, IMP PMID:20453889
- SNCA (synuclein alpha): involved in, TAS PMID:24252804
- SPHK2 (sphingosine kinase 2): involved in, ISS; IEA
- UCP1 (uncoupling protein 1): involved in, ISS; IEA

Further genes annotated to more specific terms (41):
- NDUFC2 (NADH:ubiquinone oxidoreductase subunit C2)
- DUOXA1 (dual oxidase maturation factor 1)
- ADGRB1 (adhesion G protein-coupled receptor B1)
- PRKN (parkin RBR E3 ubiquitin protein ligase)
- DUOXA2 (dual oxidase maturation factor 2)
- ABCD2 (ATP binding cassette subfamily D member 2)
- TLR6 (toll like receptor 6)
- MIR24-1 (microRNA 24-1)
- RHOA (ras homolog family member A)
- ABCB7 (ATP binding cassette subfamily B member 7)
- PAGE4 (PAGE family member 4)
- MIR181A2 (microRNA 181a-2)
- RAB27A (RAB27A, member RAS oncogene family)
- PLCG2 (phospholipase C gamma 2)
- PPARA (peroxisome proliferator activated receptor alpha)
- CFLAR (CASP8 and FADD like apoptosis regulator)
- TRAP1 (TNF receptor associated protein 1)
- MIR675 (microRNA 675)
- MPV17L (MPV17 mitochondrial inner membrane protein like)
- CD36 (CD36 molecule (CD36 blood group))
- FAS (Fas cell surface death receptor)
- SLC18A2 (solute carrier family 18 member A2)
- SOD2 (superoxide dismutase 2)
- CYBA (cytochrome b-245 alpha chain)
- HIF1A (hypoxia inducible factor 1 subunit alpha)
- PARK7 (Parkinsonism associated deglycase)
- ABCD1 (ATP binding cassette subfamily D member 1)
- MIR590 (microRNA 590)
- CA3 (carbonic anhydrase 3)
- INS (insulin)
- FYN (FYN proto-oncogene, Src family tyrosine kinase)
- COXFA4L2 (cytochrome c oxidase hypoxia associated subunit FA4L2)
- GRIN1 (glutamate ionotropic receptor NMDA type subunit 1)
- MIR21 (microRNA 21)
- STAT3 (signal transducer and activator of transcription 3)
- SLC5A3 (solute carrier family 5 member 3)
- ZNF205 (zinc finger protein 205)
- H19 (H19 imprinted maternally expressed transcript)
- LCN2 (lipocalin 2)
- ADCY10 (adenylate cyclase 10)
- TLR4 (toll like receptor 4)

GO term: regulation of reactive oxygen species biosynthetic process
Any process that modulates the frequency, rate or extent of reactive oxygen species biosynthetic process.
Identifier: GO:1903426
Synonyms: regulation of reactive oxygen species anabolism; regulation of reactive oxygen species biosynthesis; regulation of reactive oxygen species formation; regulation of reactive oxygen species synthesis
Parent terms: is a regulation of biosynthetic process; is a regulation of reactive oxygen species metabolic process
Regulates: regulates reactive oxygen species biosynthetic process
Child terms with annotated genes: regulation of hydrogen peroxide biosynthetic process (7); negative regulation of reactive oxygen species biosynthetic process (23); positive regulation of reactive oxygen species biosynthetic process (19)
